# Human enterovirus 94 VP2

Organism: Homo sapiens
Source: Enrichr library Virus-Host PPI P-HIPSTer 2020
Set type: human proteins that interact, or are predicted to interact, with a virus or viral protein
Resource: http://phipster.org/

Genes (17):
APP BRCA1 C1S C2 CD46 CD55 CSMD3 FN1 GRB2 MASP2 MSN NPM1 SELP SEZ6L SEZ6L2 SRC SUSD4
